# PMC3060045__F2

Organism: Homo sapiens
Source: Harmonizome dataset PFOCR Pathway Figure Associations 2024
Set type: pathway
Association: protein-pathway associations extracted from figures in published literature
Measurement: association by literature curation

ErbB receptor signaling and regulation (Pathway Figure Optical Character Recognition, )

Genes (12):
- EGF (epidermal growth factor)
- EGFR (epidermal growth factor receptor)
- EPS15 (epidermal growth factor receptor pathway substrate 15)
- ERBB2 (erb-b2 receptor tyrosine kinase 2)
- ERBB4 (erb-b2 receptor tyrosine kinase 4)
- GAB1 (GRB2 associated binding protein 1)
- GRB2 (growth factor receptor bound protein 2)
- JAK2 (Janus kinase 2)
- SHE (Src homology 2 domain containing E)
- SRC (SRC proto-oncogene, non-receptor tyrosine kinase)
- TGFA (transforming growth factor alpha)
- WWOX (WW domain containing oxidoreductase)

Study: PMC3060045
Link: https://pfocr.wikipathways.org/figures/PMC3060045__F2.html
